Pathway: BIOCARTA_FLUMAZENIL_PATHWAY
Species: Rattus norvegicus
Database: MSigDB C2, Enrichment Map gene sets
Note: members projected from human orthologs

Genes (9):
Gabra6, Gabra3, Prkce, Gabra2, Gabra4, Gabra5, Gabra1, Sod1, Gpx1
